# pinocytosis

Organism: Caenorhabditis elegans
Source: Gene Ontology annotations
Aspect: biological process
Evidence codes: IMP mutant phenotype

An endocytosis process that results in the uptake of liquid material by cells from their external environment; literally 'cell drinking'. Liquid is enclosed in vesicles, called pinosomes, formed by invagination of the plasma membrane.

Genes annotated directly (2):
- mtm-9 (Myotubularin-related protein 9): involved in, IMP (occurs in coelomocyte) PMID:24591580
- vps-45 (Vacuolar protein sorting-associated protein 45): involved in, IMP PMID:17235359

Identifier: GO:0006907
Synonyms: fluid-phase endocytosis
Parent terms: is a endocytosis
